Neural crest cell, Embryo
Homo sapiens, CellMarker 2.0

Cell Ontology: CL:0011012
Papers: Self-Organizing 3D Human Trunk Neuromuscular Organoids. Cell stem cell 2020 (PMID 31956040)
Tissue: Embryo
Condition: normal

Marker genes (3):
- SOX9 (SRY-box transcription factor 9): experiment (PMID 31956040)
- SOX10 (SRY-box transcription factor 10): experiment (PMID 31956040)
- HOXC9 (homeobox C9): experiment (PMID 31956040)
